negative regulation of cell projection organization
Rattus norvegicus, Gene Ontology annotations

Any process that stops, prevents, or reduces the frequency, rate or extent of a process involved in the formation, arrangement of constituent parts, or disassembly of cell projections.

Identifier: GO:0031345
Synonyms: down regulation of cell projection organization; down-regulation of cell projection organization; downregulation of cell projection organization; negative regulation of cell projection organisation
Parent terms: is a regulation of cell projection organization; is a negative regulation of cellular component organization
Regulates: negatively regulates cell projection organization
Child terms with annotated genes: negative regulation of neuron projection development (164); negative regulation of dendrite morphogenesis (13); negative regulation of plasma membrane bounded cell projection assembly (50); negative regulation of neuron projection arborization (1); negative regulation of lamellipodium organization (11); negative regulation of dendritic spine maintenance (7)
Aspect: biological process
Evidence codes: IMP mutant phenotype; ISO sequence orthology

Genes annotated directly (5):
- Itga3 (integrin subunit alpha 3): involved in, IMP PMID:20039268
- Ptprf (protein tyrosine phosphatase, receptor type, F): involved in, IMP PMID:10699984
- Glce (glucuronic acid epimerase): involved in, IMP PMID:24499487
- Spry2 (sprouty RTK signaling antagonist 2): involved in, ISO
- Itgb1 (integrin subunit beta 1): involved in, IMP PMID:20039268

Further genes annotated to more specific terms (228):
Spry3, Neu4, Trim32, Katna1, Mag, Gfap, Ntn1, Ntm, Mphosph9, Plxna3, Trpc5, Inpp5f, Tbc1d7, Evl, Adcy6, Crmp1, Rtca, Dnm3, Cit, Flna, Hdac2, Hrgl1, Luzp1, Cep128, Ulk2,
Rtn4rl2, Nrxn1, Prkcd, Dkk1, Lrrk2, Adam17, Tesk1, Nfatc4, Efnb3, Dnm2, Fyn, Arf6, Ccl21, Efna1, Tbc1d30, Hdac6, Akt1, Gdi1, Gak, Ccp110, Ptk2, Thy1, Odf2l, Slit1, Rnf6,
Lpar1, Sema6c, Tlx2, Hrg, Dguok, Pfn2, Rtn4r, Syngap1, Thoc2, Nr2f1, Trim46, Kif24, Fstl4, Kiaa0319, Tnr, Plxnb3, Nrp1, Efemp1, Ptpn9, Nlgn3, Ifrd1, Pafah1b1, Minar1, Spock1, Wnt5a,
Grin3a, Arhgap4, Mbp, Dpysl5, Map2, Twf1, Id1, Itm2c, Map4, Bag5, Dab2, Rap1gap2, Zfp296, Stap1, Cdk10, Sema4f, Gdi2, Ptprz1, Ptprg, Sez6, Dtnbp1, Mylip, Lrp1, Pten, Wdr44,
Vim, Ube3a, Grin2b, Prag1, Epha4, Stmn3, Sema5a, Arpin, Sema3a, Ywhah, Spart, Psen1, Epha7, Cdk5, Trpv4, Epha3, Tchp, Kank1, Rtn4rl1, Cdkl3, Neo1, Efnb2, Gfi1, Apoe, Spp1,
Fignl2, Mt3, Inpp5j, Ppp3ca, Carm1, Dennd5a, Rhoa, Paqr3, Zfp365, Snapin, Tacstd2, Rab3ip, Fgf13, Lrp4, Arhgap44, Yap1, Trpv1, Sema6d, Diaph2, Ryk, Amigo3, Trpc6, Mdm2, Evi5l, Fkbp4,
Acp4, Draxin, Ngfr, Lgals1, Cep97, Actr3, Rtn4, Rab10, Dync1i2, Hes1, Gsk3b, Ulk1, Cd38, Tsc2, Katnip, Lima1, Inppl1, App, Cdh1, Coro1b, Cspg4, Gorasp1, Rbpj, Gsk3a, Prkcsh,
Pmp22, Cfl1, Anp32a, Arhgef2, Rapgef2, Kremen1, Cyth2, Map4k4, Tsc1, Sema3f, Dpysl3, Ephb2, Mir196a2, Ptpn1, Rab29, Stx1b, Mak, Limk2, Wnt3, Rit2, Ngef, Bcl11a, Marchf7, Stmn2, Dab1,
Ptprs, Mgarp, Diaph1, Tsku, Xylt1, Il15ra, Wnt3a, Rufy3, Tbx6, Grm5, Mir196a1, Prnp, Mir219a1, Sema3g, Ccr5, Slit2, B2m, Cib1, Fat3, Nlgn1, Dip2b, Lrig2, Abi3, Rgma, Arhgap24,
Rap1gap, Mir219-2, Trak2
